Wolf-Hirschhorn syndrome
Danio rerio, Alliance of Genome Resources disease annotations

A chromosomal deletion syndrome that is characterized by distinct craniofacial features, hypotonia and intellectual disability and has material basis in a hemizygous deletion of chromosome 4p16.3.

Identifier: DOID:0050460
Synonyms: 4p deletion syndrome; 4P PARTIAL MONOSOMY SYNDROME; 4p- Syndrome; CHROMOSOME 4p16.3 DELETION SYNDROME; chromosome 4p deletion syndrome; Chromosome 4p Monosomy
Parent terms: is a chromosomal deletion syndrome; is a Multiple Abnormalities
Evidence codes: IEA electronic annotation

Associated genes (4):
- nsd2 (nuclear receptor binding SET domain protein 2): implicated via orthology, IEA based on Nsd2 (Mmu)
- letm1 (leucine zipper and EF-hand containing transmembrane protein 1): implicated via orthology, IEA based on Letm1 (Dme), MDM38 (Sce), YLH47 (Sce)
- fgfrl1b (fibroblast growth factor receptor like 1b): implicated via orthology, IEA based on Fgfrl1 (Mmu)
- fgfrl1a (fibroblast growth factor receptor like 1a): implicated via orthology, IEA based on Fgfrl1 (Mmu)
